Gene set: creutzfeldt-jakob disease
Species: Homo sapiens
Database: Harmonizome dataset DISEASES Text-mining Gene-Disease Association Evidence Scores
Description: OMIM mapping confirmed by DO. [SN]. (Human Disease Ontology, DOID_11949)
Set type: disease
Association: gene-disease associations from automated text-mining of biomedical literature
Measurement: association by text-mining

Genes (34):
- PRNP (prion protein (Kanno blood group))
- PRND (prion like protein doppel)
- PNMA2 (PNMA family member 2)
- HECTD2 (HECT domain E3 ubiquitin protein ligase 2)
- TXNDC9 (thioredoxin domain containing 9)
- MSMB (microseminoprotein beta)
- DNAJC15 (DnaJ heat shock protein family (Hsp40) member C15)
- MAFF (MAF bZIP transcription factor F)
- ENO2 (enolase 2)
- PRNT (prion locus lncRNA, testis expressed)
- PRAC1 (PRAC1 small nuclear protein)
- COPS2 (COP9 signalosome subunit 2)
- TST (thiosulfate sulfurtransferase)
- CAND2 (cullin associated and neddylation dissociated 2 (putative))
- TYROBP (transmembrane immune signaling adaptor TYROBP)
- MAPT (microtubule associated protein tau)
- CRLF1 (cytokine receptor like factor 1)
- TTR (transthyretin)
- PIK3CG (phosphatidylinositol-4,5-bisphosphate 3-kinase catalytic subunit gamma)
- LALBA (lactalbumin alpha)
- NTF4 (neurotrophin 4)
- FTH1 (ferritin heavy chain 1)
- FTL (ferritin light chain)
- CRYAA (crystallin alpha A)
- F2RL1 (F2R like trypsin receptor 1)
- HSPA8 (heat shock protein family A (Hsp70) member 8)
- CNTF (ciliary neurotrophic factor)
- TF (transferrin)
- ALB (albumin)
- IL1A (interleukin 1 alpha)
- FYN (FYN proto-oncogene, Src family tyrosine kinase)
- CRYAB (crystallin alpha B)
- CALB1 (calbindin 1)
- BCHE (butyrylcholinesterase)
